Organism: Saccharomyces cerevisiae S288C
Source: Saccharomyces Genome Database phenotype annotations

Genes whose perturbation gives this phenotype (1):
- STP1 (Stp1p): unspecified, classical genetics PMID:1803818

Phenotype: nutrient uptake: decreased (L-valine)
Parent terms: is a nutrient uptake: decreased
